Organism: Mus musculus
Source: Mouse Genome Informatics, Mammalian Phenotype annotations of single-gene genotypes

Genes whose perturbation gives this phenotype (1):
- Dnah11 (dynein, axonemal, heavy chain 11): Dnah11<b2b1289Clo>/Dnah11<b2b1289Clo>

Phenotype: isolation of the left subclavian artery
the loss of continuity between the left subclavian artery and the aorta, with persistent connection to the homolateral pulmonary artery through the patent (PDA) or nonpatent ductus arteriosus
Identifier: MP:0011745
Parent terms: is a abnormal aortic arch and aortic arch branch attachment; is a abnormal left subclavian artery morphology
